Organism: Mus musculus (genes given as human orthologs)
Source: Harmonizome dataset MPO Gene-Phenotype Associations
Set type: phenotype
Association: gene-phenotype associations from phenotyping studies of knockout mice
Measurement: association by various assays depending on phenotype

Genes (49):
- ADIPOQ (adiponectin, C1Q and collagen domain containing)
- ADIPOR1 (adiponectin receptor 1)
- ADRA1B (adrenoceptor alpha 1B)
- ADRB3 (adrenoceptor beta 3)
- AR (androgen receptor)
- ASIP (agouti signaling protein)
- BRS3 (bombesin receptor subtype 3)
- BSX (brain specific homeobox)
- CAMKK2 (calcium/calmodulin dependent protein kinase kinase 2)
- CCL13 (C-C motif chemokine ligand 13)
- CEP19 (centrosomal protein 19)
- CLOCK (clock circadian regulator)
- COL2A1 (collagen type II alpha 1 chain)
- DDI2 (DDI proteasomal shuttling factor 2)
- DRD3 (dopamine receptor D3)
- DUSP3 (dual specificity phosphatase 3)
- FOXO1 (forkhead box O1)
- GHR (growth hormone receptor)
- GPM6A (glycoprotein M6A)
- GPR12 (G protein-coupled receptor 12)
- GPR37 (G protein-coupled receptor 37)
- GPR39 (G protein-coupled receptor 39)
- GRM8 (glutamate metabotropic receptor 8)
- HTR2C (5-hydroxytryptamine receptor 2C)
- IL18 (interleukin 18)
- IL1R1 (interleukin 1 receptor type 1)
- KPTN (kaptin, actin binding protein)
- KSR2 (kinase suppressor of ras 2)
- LDLR (low density lipoprotein receptor)
- LEP (leptin)
- LEPR (leptin receptor)
- LRRN3 (leucine rich repeat neuronal 3)
- MC3R (melanocortin 3 receptor)
- MC4R (melanocortin 4 receptor)
- MMP14 (matrix metallopeptidase 14)
- MRAP2 (melanocortin 2 receptor accessory protein 2)
- MTA1 (metastasis associated 1)
- NCOR2 (nuclear receptor corepressor 2)
- NHLH2 (nescient helix-loop-helix 2)
- NPY1R (neuropeptide Y receptor Y1)
- OPRM1 (opioid receptor mu 1)
- PPARGC1A (PPARG coactivator 1 alpha)
- PRLHR (prolactin releasing hormone receptor)
- PYY (peptide YY)
- RDH16 (retinol dehydrogenase 16)
- SAT1 (spermidine/spermine N1-acetyltransferase 1)
- TERF2IP (TERF2 interacting protein)
- TSN (translin)
- ZEB1 (zinc finger E-box binding homeobox 1)

Gene list: increased percent body fat
more fat, relative to controls, as a percentage of total body weight (Mammalian Phenotype Ontology, MP_0005458)
Link: http://www.informatics.jax.org/searches/Phat.cgi?id=MP:0005458
